Organism: Mus musculus
Source: Gene Ontology annotations
Aspect: molecular function
Evidence codes: IBA biological aspect of ancestor; IEA electronic annotation; ISO sequence orthology; ISS sequence or structural similarity

Genes annotated directly (2):
- Sds (serine dehydratase): enables, IEA; ISS; IBA; ISO
- Sdsl (serine dehydratase-like): enables, IEA; ISS; IBA; ISO

GO term: threonine deaminase activity
Catalysis of the reaction: L-threonine = 2-oxobutanoate + NH4.
Identifier: GO:0004794
Synonyms: L-threonine ammonia-lyase (2-oxobutanoate-forming); L-threonine ammonia-lyase activity; L-threonine deaminase activity; L-threonine dehydratase activity; threonine dehydrase activity
Parent terms: is a ammonia-lyase activity
